Gene set: GOBP_SERTOLI_CELL_DEVELOPMENT
Species: Homo sapiens
Database: MSigDB 2026.2.Hs, GO biological process
Description: Sertoli cell development
Exact source: GO:0060009

Members (9):
- FLNA (filamin A)
- NTRK1 (neurotrophic receptor tyrosine kinase 1)
- FER (FER tyrosine kinase)
- GATA1 (GATA binding protein 1)
- SOX8 (SRY-box transcription factor 8)
- SOX9 (SRY-box transcription factor 9)
- RAB13 (RAB13, member RAS oncogene family)
- SCX (scleraxis bHLH transcription factor)
- NR5A2 (nuclear receptor subfamily 5 group A member 2)
